Relations of Homo sapiens SLC28A2 in curated interaction databases, through Pathway Commons

SLC28A2 interacts with ALG12 (BioGRID) [PMID 33961781]; ALG8 (BioGRID) [PMID 33961781]; ATE1 (BioGRID) [PMID 33961781]; DNAAF8 (BioGRID) [PMID 33961781]; ECPAS (BioGRID) [PMID 33961781]; EMC10 (BioGRID) [PMID 33961781]; EMC2 (BioGRID) [PMID 33961781]; EMC3 (BioGRID) [PMID 33961781]; EMC4 (BioGRID) [PMID 33961781]; EMC7 (BioGRID) [PMID 33961781]; EMC8 (BioGRID) [PMID 33961781]; RNF181 (BioGRID) [PMID 33961781]; SARAF (BioGRID) [PMID 33961781]; SPCS1 (BioGRID) [PMID 33961781]; TUSC3 (BioGRID) [PMID 33961781].